Organism: Homo sapiens
Source: DGIdb

Targets (6):
- ATAD5 (ATPase family AAA domain containing 5): DTC
- EHMT2 (euchromatic histone lysine methyltransferase 2): DTC
- HBB (hemoglobin subunit beta): DTC
- KDM4A (lysine demethylase 4A): DTC
- NFE2L2 (NFE2 like bZIP transcription factor 2): DTC
- SMAD3 (SMAD family member 3): DTC

Compound: THIOINOSINE
